# oxidoreductase activity, acting on a sulfur group of donors, disulfide as acceptor

Organism: Drosophila melanogaster
Source: Gene Ontology annotations
Aspect: molecular function
Evidence codes: IEA electronic annotation; ISS sequence or structural similarity

Catalysis of an oxidation-reduction (redox) reaction in which a sulfur-containing group acts as a hydrogen or electron donor and reduces disulfide.

Genes annotated directly (2):
- GILT3 (Gamma-interferon-inducible lysosomal thiol reductase 3): enables, IEA; ISS
- GILT1 (Gamma-interferon-inducible lysosomal thiol reductase 1): enables, IEA; ISS

Genes annotated directly: enables, IEA (4):
CG41378, CG9427, GILT2, SelR

Further genes annotated to more specific terms (5):
- Grx1 (Glutaredoxin 1)
- Grx1t (Glutaredoxin 1, testis-specific)
- Grx3 (Glutaredoxin 3)
- Grx5 (Glutaredoxin 5)
- MsrA (Methionine sulfoxide reductase A)

Identifier: GO:0016671
Synonyms: oxidoreductase activity, acting on sulphur group of donors, disulphide as acceptor
Parent terms: is a oxidoreductase activity, acting on a sulfur group of donors
Child terms with annotated genes: peptide-methionine (S)-S-oxide reductase activity (1); peptide-methionine (R)-S-oxide reductase activity (1); L-methionine (S)-S-oxide reductase activity (1); protein-glutathione oxidoreductase (glutathione) activity (4)
